# PMC6264624-12864 2018 5261 MOESM3 ESM.xlsx-down-regulated-KEGG GENE

Organism: Homo sapiens
Source: Enrichr library Rummagene signatures
Set type: gene sets mined from supplementary tables of open-access papers
Resource: https://rummagene.com/

Labelled down (78):
- IL17RE (interleukin 17 receptor E)
- DDO (D-aspartate oxidase)
- CPS1 (carbamoyl-phosphate synthase 1)
- TACC2 (transforming acidic coiled-coil containing protein 2)
- SCN3B (sodium voltage-gated channel beta subunit 3)
- SCN4B (sodium voltage-gated channel beta subunit 4)
- RASL11A (RAS like family 11 member A)
- HSPB7 (heat shock protein family B (small) member 7)
- SELP (selectin P)
- OXCT1 (3-oxoacid CoA-transferase 1)
- PITX2 (paired like homeodomain 2)
- ATP2A1 (ATPase sarcoplasmic/endoplasmic reticulum Ca2+ transporting 1)
- PMAIP1 (phorbol-12-myristate-13-acetate-induced protein 1)
- NDUFV3 (NADH:ubiquinone oxidoreductase subunit V3)
- BMP8A (bone morphogenetic protein 8a)
- CHST6 (carbohydrate sulfotransferase 6)
- FBLN7 (fibulin 7)
- TBX1 (T-box transcription factor 1)
- SLC7A6 (solute carrier family 7 member 6)
- MUTYH (mutY DNA glycosylase)
- SYNC (syncoilin, intermediate filament protein)
- HAND2 (heart and neural crest derivatives expressed 2)
- CD44 (CD44 molecule (IN blood group))
- SPIC (Spi-C transcription factor)
- HSPB1 (heat shock protein family B (small) member 1)
- NFKBIA (NFKB inhibitor alpha)
- WAS (WASP actin nucleation promoting factor)
- INHA (inhibin subunit alpha)
- P2RY13 (purinergic receptor P2Y13)
- RASSF6 (Ras association domain family member 6)
- KCNQ5 (potassium voltage-gated channel subfamily Q member 5)
- KCNC4 (potassium voltage-gated channel subfamily C member 4)
- SSTR5 (somatostatin receptor 5)
- NFKBIZ (NFKB inhibitor zeta)
- TPP2 (tripeptidyl peptidase 2)
- CHRNA1 (cholinergic receptor nicotinic alpha 1 subunit)
- SELE (selectin E)
- CCL2 (C-C motif chemokine ligand 2)
- NTN4 (netrin 4)
- PTPRR (protein tyrosine phosphatase receptor type R)
- MYL2 (myosin light chain 2)
- TRIM39 (tripartite motif containing 39)
- CYP8B1 (cytochrome P450 family 8 subfamily B member 1)
- TPM2 (tropomyosin 2)
- PPP1R3A (protein phosphatase 1 regulatory subunit 3A)
- RND3 (Rho family GTPase 3)
- TNNI1 (troponin I1, slow skeletal type)
- PLN (phospholamban)
- MMEL1 (membrane metalloendopeptidase like 1)
- GADD45A (growth arrest and DNA damage inducible alpha)
- PKD2L2 (polycystin 2 like 2, transient receptor potential cation channel)
- AANAT (aralkylamine N-acetyltransferase)
- NCAM1 (neural cell adhesion molecule 1)
- LAMB2 (laminin subunit beta 2)
- MYBPC1 (myosin binding protein C1)
- HECTD2 (HECT domain E3 ubiquitin protein ligase 2)
- OTUD1 (OTU deubiquitinase 1)
- UTS2R (urotensin 2 receptor)
- AK9 (adenylate kinase 9)
- TRIM7 (tripartite motif containing 7)
- MMD (monocyte to macrophage differentiation associated)
- AQP1 (aquaporin 1 (Colton blood group))
- BMP8B (bone morphogenetic protein 8b)
- TNNT1 (troponin T1, slow skeletal type)
- ZIC1 (Zic family zinc finger 1)
- NECTIN4 (nectin cell adhesion molecule 4)
- TPM3 (tropomyosin 3)
- KLF2 (KLF transcription factor 2)
- A2M (alpha-2-macroglobulin)
- MYL3 (myosin light chain 3)
- KLF4 (KLF transcription factor 4)
- FMN2 (formin 2)
- KCNC1 (potassium voltage-gated channel subfamily C member 1)
- CHST5 (carbohydrate sulfotransferase 5)
- SCN5A (sodium voltage-gated channel alpha subunit 5)
- MYLK (myosin light chain kinase)
- PFKFB3 (6-phosphofructo-2-kinase/fructose-2,6-biphosphatase 3)
- CEBPB (CCAAT enhancer binding protein beta)

Study: PMC6264624
